cellular response to desipramine
Rattus norvegicus, Gene Ontology annotations

Any process that results in a change in state or activity of a cell (in terms of movement, secretion, enzyme production, gene expression, etc.) as a result of a desipramine stimulus.

Identifier: GO:1904308
Parent terms: is a cellular response to nitrogen compound; is a response to desipramine
Aspect: biological process
Evidence codes: IEP expression pattern

Genes annotated directly (1):
- Ppp1r15a (protein phosphatase 1, regulatory subunit 15A): involved in, IEP PMID:20549303
